GO term: apoptotic chromosome condensation
Species: Bos taurus
Database: Gene Ontology annotations
Description: The compaction of chromatin during apoptosis.
Identifier: GO:0030263
Synonyms: pyknosis
Parent terms: is a chromosome condensation; part of apoptotic nuclear changes
Aspect: biological process
Evidence codes: IBA biological aspect of ancestor; IEA electronic annotation

Genes annotated directly (2):
- ERN2 (endoplasmic reticulum to nucleus signaling 2): involved in, IEA
- TOP2A (DNA topoisomerase II alpha): involved in, IBA; IEA
